Set: embryo development ending in birth or egg hatching (GO:0009792)
Species: Danio rerio
Database: FishEnrichr library GO Biological Process 2018
Set type: genes annotated to a Gene Ontology biological process

Genes (51):
abcc6a, smtnl2, grk3, rpl36a, dio3b, dio3a, gas7a, tp53bp2a, mpi, susd4, orc1, rps15a, tp53bp2b, tbpl2, rnf170, rps3a, rab18b, rbm22, pdcd10b, rpl5a, ambra1b, tbpl1, camk1db, insrb, nbas,
nc.rny1, pdcd10a, slc41a1, pappab, rab18a, c3a.1, igf1rb, rplp0, insra, dhx34, ambra1a, ocrl, gata1a, kcnh1b, bcl2l16, kcnh1a, dnm2a, sdccag8, igf1ra, dio2, rpl6, rps7, foxo3b, dnm2b, nr3c1,
exosc3
